GO0016763 transferase activity transferring pentosyl groups
Mus musculus, miEAA, miRWalk GO mature

microRNAs (1):
mmu-miR-124-3p
